Organism: Caenorhabditis elegans
Source: WormEnrichr library RNAi Phenotypes WormBase 2018
Set type: genes associated with a phenotype

Genes (36):
- air-1 (Aurora kinase)
- air-2 (Aurora/IPL1-related protein kinase 2)
- aspm-1 (Calponin-homology (CH) domain-containing protein)
- cdk-1 (Cyclin-dependent kinase 1)
- cks-1 (Cyclin-dependent kinases regulatory subunit)
- cogc-6 (Conserved oligomeric Golgi complex subunit 6)
- cyb-1 (G2/mitotic-specific cyclin-B1)
- cyb-2.1 (G2/mitotic-specific cyclin-B)
- cyb-2.2 (Cyclin N-terminal domain-containing protein)
- cyb-3 (G2/mitotic-specific cyclin-B3)
- cyp-31A2 (CYtochrome P450 family)
- cyp-31A3 (CYtochrome P450 family)
- cyp-31A5 (CYtochrome P450 family)
- eif-4A3 (RNA helicase)
- F33D11.10 (RNA helicase)
- klp-15 (Kinesin motor domain-containing protein)
- klp-16 (Kinesin motor domain-containing protein)
- klp-18 (Kinesin motor domain-containing protein)
- lin-5 (Spindle apparatus protein lin-5)
- mei-1 (Meiotic spindle formation protein mei-1)
- mel-28 (Protein mel-28)
- mesp-1 (MEiotic SPindle)
- mtr-4 (mRNA transport homolog 4)
- ptr-2 (SSD domain-containing protein)
- puf-11 (PUM-HD domain-containing protein)
- puf-3 (PUM-HD domain-containing protein)
- rab-6.1 (Ras-related protein rab-6.1)
- rga-3 (Rho-GAP domain-containing protein)
- rga-4 (Rho-GAP domain-containing protein)
- ruvb-1 (RuvB-like 1)
- ruvb-2 (RuvB-like 2)
- skr-1 (Skp1-related protein)
- skr-2 (Skp1-related protein)
- taf-5 (Transcription initiation factor TFIID subunit 5)
- tbg-1 (Tubulin gamma chain)
- vrk-1 (Serine/threonine-protein kinase VRK1)

Gene set: polar body defective early emb WBPhenotype:0001147
